Organism: Mus musculus
Source: MSigDB 2026.2.Mm, Mammalian Phenotype Ontology

Members (25):
Dhcr24 Il1r1 Bub1b Npffr2 Rln3 Adig Ccdc92 Sik3 Retnlb Oma1 Gdf15 Arv1 Gpr61 Rps6kb1 Phf2 Iah1 Csf2 Bscl2 Slc30a5 Selenov Npy6r Prcp Ppard Cidec Lepr

Set: MP_ABNORMAL_MESENTERIC_FAT_PAD_MORPHOLOGY
any structural anomaly of the encapsulated adipose tissue associated with the mesentery
Exact source: MP:0008903
